Transcription factor: CBLL2 (Cbl proto-oncogene like 2)
Species: Homo sapiens
Database: TFLink, small- and large-scale evidence

Targets (3):
- STAT6 (signal transducer and activator of transcription 6)
- CASC3 (CASC3 exon junction complex subunit)
- PAXBP1 (PAX3 and PAX7 binding protein 1)
